Disease: progressive myoclonus epilepsy 1B
Species: Danio rerio
Database: Alliance of Genome Resources disease annotations
Description: An Unverricht-Lundborg syndrome that has material basis in homozygous or compound heterozygous mutation in the PRICKLE1 gene on chromosome 12q12.
Identifier: DOID:0111448
Synonyms: Epilepsy, progressive myoclonic 1B; EPM1B; Pme with Ataxia; PRICKLE1-RELATED CONDITION; PRICKLE1-related progressive myoclonic epilepsy with ataxia; PRICKLE1-related progressive myoclonus epilepsy with ataxia
Parent terms: is a autosomal recessive disease; is a Unverricht-Lundborg syndrome; is a Ataxia
Evidence codes: IEA electronic annotation

Associated genes (2):
- prickle1b (prickle homolog 1b): implicated via orthology, IEA based on PRICKLE1 (Hsa), Prickle1 (Mmu)
- prickle1a (prickle homolog 1a): implicated via orthology, IEA based on PRICKLE1 (Hsa), Prickle1 (Mmu)
